Organism: Homo sapiens
Source: MSigDB 2026.2.Hs, GO biological process

Members (42):
ANAPC11, ANAPC5, ANAPC7, AURKA, BTC, CD28, CDC16, CDC20, CDC23, CUL3, DLGAP5, DMRT1, DRD3, EDN1, EDN3, EGF, EPGN, EREG, ESPL1, IGF1, IGF2, IL1A, IL1B, INS, INSR,
LRP5, MAD1L1, MAD2L1BP, NSMCE2, NUP62, NUSAP1, PDGFB, PDGFRB, PHIP, PLK1, PRAP1, RB1, SKA1, SKA3, TGFA, TNF, UBE2C

Set: GOBP_POSITIVE_REGULATION_OF_MITOTIC_NUCLEAR_DIVISION
positive regulation of mitotic nuclear division
Exact source: GO:0045840
